Gene set: GENETIC DISEASE
Species: Homo sapiens
Database: Enrichr library Jensen DISEASES Curated 2025
Set type: genes associated with a disease
Resource: http://diseases.jensenlab.org/

Genes (1648):
POMGNT2 CHRNA4 HPS1 FGG LRP5 LIPN TCTN1 POR HPS6 COL10A1 RPGRIP1L EARS2 STAT3 XPNPEP3 LPAR6 NPHP4 TGM6 NDUFB10 SMS RAX2 AR GDF2 KCNC3 GJA1 TMEM127
DNMBP ACP6 SDC1 SMAD2 CBLN2 KCNJ6 GNRHR GYS2 NAGLU ATP6AP1 APOA2 MCIDAS SCN1B TSHZ1 PTEN NOTCH2 GLS GPR179 SYNGAP1 PRKAG2 ITPR1 SLC29A3 DDOST DNAI1 GNPTG
FOXP3 DUT ARID1B ETFDH LYRM7 TNFRSF10A DAB1 MAPT MKKS IFIH1 HIBCH ATM SCN3B TUBB2B LCT CDHR1 MYH9 ETFB OCRL ALPL SATB2 ATP2C1 OCA2 PROKR2 GLIS2
ALDH4A1 BCS1L OTC ALDOA COL8A1 LGALS7 KCNB1 ARSB PDE6C LIPA CCDC88C RS1 CHD7 NDUFAF1 GM2A BMPR1A ACAT1 SMARCA4 STUB1 NKX2-5 VMA22 CLDN3 ANGPTL8 COG5 POLR1D
CDH1 DPM1 TFR2 INSR CABP4 CDH23 APOB BTD ANGPTL3 SPR GNPAT ARSL MGAT2 TBX5 PC MID1 WRAP53 GP6 AAAS SLC24A5 SELENON MSH6 HEXA ICOS SMG8
PEX11B PCCA CCDC28B STX1A TTR CPT1A L2HGDH SLC19A2 HBA2 F5 ABCA1 ARMS2 GNPTAB CD81 CFHR3 LAMA2 COQ6 MAP2 SPTLC1 ENO3 COQ2 UMOD MAFA CLN6 PAH
NDUFAF6 TMEM270 LARS2 SLC7A7 LAMP2 SERPINA3 TTN SLC16A2 PGAM2 ACOX1 AGK ALG12 IARS2 NSDHL NFIX GNMT SCN8A TMEM216 TAC3 TLR3 LEFTY2 RFX6 SLC24A1 ANGPT1 IDS
MLH3 SLC25A15 KISS1 TLR4 HRAS ADNP MYO5B SCN1A NDUFB9 DTNBP1 AARS1 KRT16 IRF6 ALG9 RET SLC2A4 GPHN GCDH SYNE1 CIB2 SAA1 SEMA4A KCND3 DAW1 TRPM4
HLCS TP73 DNAAF1 DDX11 QDPR EEF2 PEX14 DKC1 KRT5 RAF1 CTSF MAPK8IP1 SLC41A1 F9 HPS5 PPP1R15B VHL ANKRD11 PPT1 BBS7 CACNA1C FZD9 SUOX SLC12A1 SAR1B
HMCN1 SRCAP TKFC GDF1 DAG1 REEP1 SMCHD1 DCX ATXN7 LCAT GHR KNG1 PISD NSUN5 MYOF PUM1 CFHR1 WDR19 KIF7 CST3 FGFR3 KRT83 SEMA3A COQ9 PMM2
DDC KRT17 VIM RAB28 ARL2 PRNP CRYBB3 GJA8 CD38 TECPR2 ARID2 ABCA12 FREM2 EIF2B2 ALG13 USB1 SLC35C1 NOG SLC12A3 MME SHANK3 CTDP1 CASR ELMOD2 MASP1
BBS12 PTPN11 SUMF1 AFG3L2 BLOC1S3 ALDH3A2 UNC119 B4GAT1 ANOS1 ALG2 CPOX LZTR1 SUCLA2 APC MPV17 PDX1 CBS RXYLT1 HMX1 ATP1A3 CASP14 CTNS ROR2 NDUFS6 MCPH1
AP3D1 NR0B1 PEX13 SPRY4 HGSNAT PCNT PHGDH MS4A1 ADAR DLAT FOLR1 COXFA4 FGF17 UBA1 OTX2 MICA NGF NDNF DNAH5 EDNRB CPT2 CLN8 PNPT1 ANO5 PPA2
GALT KIAA0586 SOS2 ALG8 HLA-DQA1 TH PEX26 PCCB ACTA1 STN1 ARSK PDE6D GALNS COG2 PRODH RGS9BP GCGR DHRSX MAGT1 SLC30A10 AHI1 LSS AADAC SAA2 GRM6
IDUA ACTG1 NPHP1 NME8 GSK3B COMP GALNT3 XK MAT1A GYS1 HDAC8 NAGS ADRB3 NHP2 POMK ACD KCNJ5 TTC19 VSX2 B4GALT1 GAMT HPRT1 AMACR NEU1 AKT2
DICER1 RSPH4A GAA INS CALM3 TBL2 CACNA1G BLOC1S6 LETM1 DNAH7 NDUFS3 HMBS PTF1A PNPLA6 COX14 ASL CX3CR1 IL21 SLC16A1 PDSS1 CPLANE1 RTEL1 CRYBA2 COG3 NDUFB11
DOLK POLR1C IFT43 DNAH11 CHRND RNASEH2B UCP3 CLCNKA DAGLA WASHC5 CHRNB2 EXT1 SETBP1 CFHR5 CRYGS SLC25A19 EEF1A1 SIX6 DRAM2 CRLF1 USH1C APOA4 PCDH15 TCTN3 LZTFL1
APCS MAOA SOX9 COL4A1 GNAS ACADS PEX12 PHKB APOC2 PMS2 CFC1 SLC25A13 XPA FBN2 PSMC3 EIF2AK3 KRAS MTTP EIF4H DPY19L2 PCSK9 CRB1 FUCA1 ATP7A PGK1
CTNNA1 HOGA1 LYST ARID1A ENG VPS13B F7 HNF1A UNC45B BSCL2 WDR11 ABCA4 OSMR F11 COA8 DNAH9 LRP2 PRKAB2 MCOLN1 MICAL1 ADAM9 SLC6A8 INPP5E COA3 NPRL3
FECH KCNK3 GFM1 GNS GCNT2 PCARE CEP120 ABHD12 PEX19 CPLX1 MKS1 AGXT CNGB3 CACNB2 SOST LEP CTNND2 KCNA1 PLEC CTNND1 PHKA2 UCP2 FAT2 COG8 ZMYND10
MOCOS CHEK2 SOX2 PAX6 PIGV SNX14 PPARG TIMP3 LMNB1 POC1B IQCB1 DNAAF4 PNKD PDHA1 CFAP300 HCN4 TRPM1 ERCC5 PEX6 ALG3 ALG11 GATA1 HCCS WNT4 OBSL1
NAGA PSMB8 AZGP1 DBH MCF2L2 SPECC1L APTX TP53 FOXE3 CLCNKB DSG4 TRPS1 WT1 CRYBB1 MTNR1B SLC25A1 PLCG2 GJA3 BRD4 VPS33A ZFP57 AFF2 CRYBB2 KCTD1 ECM1
BEST2 APOA1 ITGA6 FA2H ZAP70 ATN1 RAB18 CHRNA1 PHF8 BBS5 CALU DNAH1 TRPC3 PTPRN2 FRK DMXL2 C2 TYRP1 CLRN1 ABCA3 POMT1 TPM3 PAX3 IFT74 MYH7
PEX5 CSTB CDKL5 KCNJ11 WDR35 PNPO HSF4 CEP78 FASTKD2 CRX TK2 GATM BBIP1 HPS3 EDEM3 NDUFS7 TMEM126B FSHB UCP1 UQCRB ESCO2 PTS COG7 NPHP3 NSD1
SLC6A19 NSMF PEX7 CDSN MVK ITM2B ITPR3 LAMB2 RECQL4 SESN1 TEK KCTD7 CERKL CLU EMG1 TFAP2A NLRP3 APPL1 COQ7 CRELD1 CRYGB FGA HGD SDHA RETN
HNF4A AHDC1 TGFBR1 TBX1 STK36 DPAGT1 TBC1D4 KCNAB2 MECP2 POGZ NDUFAF5 ATP6AP2 GLB1 CEP164 DNAAF3 KRT81 SUCLG1 TPK1 RFT1 ASXL1 IAPP SPG11 MAST1 PMS1 FOXJ1
FLNB CAVIN1 AANAT NIPBL DCTN1 ATP13A2 DNAJC30 CDK5RAP2 TYMS HSD17B3 FEZF1 SERPINC1 BSX C1QB LAMA1 ATRX BBS10 WDPCP TGFB2 ACTB ACADM RAI1 OFD1 COL4A4 CREBBP
COG6 ACVRL1 B9D2 CCDC40 NUP188 MIA3 TGFBR2 GBE1 EVC ABCB1 COA7 SDHB TCOF1 HYDIN VPS13A COX5A SKI LPL BCL7B FTCD GFM2 IFT172 DNMT1 SLC12A6 EPG5
SLC33A1 DPM2 HOXA13 METTL27 PLP1 B9D1 TMEM67 NBEAL2 SALL1 CEP83 PIK3R5 PEPD PHOX2B MC1R DRC1 ATL1 TTLL5 ALAS2 AP3B1 DHODH TMEM107 PGM1 CYC1 NXN PKLR
LEMD3 POLG HBZ ABCG8 SCO1 MIP RFC2 SLC26A2 BEST1 ATXN3 PLG TBC1D24 GJA5 SLC35A1 MMP21 TIMM8A SLC7A9 FLRT3 LEMD2 C19orf12 RIT1 CPS1 FOXL2 FOXC2 CFHR2
NDUFA9 KANSL1 LRBA GABRD RNF216 HTRA1 COA5 TTC12 PHF21A MANF HDAC4 GPHRB PRICKLE1 GALK1 TNFRSF13B NDUFA11 NDUFAF4 ZFHX3 UQCRQ DPM3 ACSF3 BSND MAP2K2 LIPH UGT1A1
TTC8 ZEB2 GCKR C9 FAR1 NFKB2 HARS2 PROM1 AGL IFT122 CPE ARSA COQ8B COG1 STX3 GARS1 NDUFV2 RSPH3 KCNE5 LIMK1 CRYGC ALG6 MYO5A LSM11 L1CAM
AURKC CTSA KRT1 ARL6 CAMLG KCNE3 CLPS CRYGD SOX4 WHRN ASAH1 NDUFS2 APOC3 XRCC1 F13A1 SLITRK6 HADHB CSPP1 GTF2I PEX1 TRMT10A FAH GCK LIM2 FBLN5
NDUFA10 TRAPPC2 PQBP1 GAS2L2 TNFRSF11B NAT2 PNKP SMARCC2 HLA-DQB1 MTRR CFAP410 FILIP1L IGF2BP2 SPINK5 MOCS1 ALAD LTF ABCC8 COL4A5 RAPSN STIM1 ETFA BCKDHB EDN3 PHKG2
MCEE DLD RAB27A GJB3 MMAA FGB SERPINA6 EVC2 CYP2A6 CLCN5 EIF2B3 RASA2 HBA1 MSX1 POLR3B TAF1 BCL9 PEX16 HAMP SLC16A12 ADGRV1 TBP OTULIN UQCC2 SCN2B
TIMMDC1 CLN5 SLC52A3 TPM2 AGPAT2 CACNA2D4 FKTN COX20 FMR1 SOX10 MPDU1 NPC1 NDUFS8 CEP104 GRHPR SDHD CP GFAP DRC2 LRMDA STX5 LDLR POLR3A GPD1L COG4
AHCY TGFBI ALDH5A1 DNMT3A CACNA1F PEX10 FBN1 HIVEP2 AIPL1 FGF8 TGM5 TRMU CLEC16A CRYBA4 PRPS1 F12 APP FMO3 LAT2 ACVR1 SRD5A3 FYCO1 SERPING1 DMD CRK
AMPD1 EFNB1 AGRN NDP HARS1 SLC37A4 ANTXR2 NEK8 RRM2B RAC3 BRWD1 TCF7L2 ACVR2B GPC3 GALC NUS1 EIF2B5 AMMECR1 TCTN2 SLC6A3 BFSP2 KCNK9 ABCB7 GNA11 STIL
GUCA1A PLD3 SERPINI1 MCM6 PDHB CA12 CAPN10 GRN BCKDHA FKBP6 ERCC8 RNASEH2C TSFM COA6 BFSP1 EFTUD2 SMAD4 CALR MCCC1 COX8A COL2A1 ELN GP1BA KCNJ8 IGHMBP2
WDR62 PRX CC2D2A MEFV CFAP298 GLUD1 CLCN6 THAP1 INPPL1 VPS37D SOS1 GET4 NHLRC1 MYCN C1QA CYP7B1 CACNA1S LIPC CCDC8 SMARCA2 GTF2IRD1 GATA4 SLC40A1 CSF1R PRDM13
EXT2 TPI1 SCN4A AMT MUTYH LMX1B HYAL1 LRIT3 PNP MLH1 NOP56 CDC42 MMAB POMT2 YWHAE ZNF423 FOXN1 XPC ADIPOQ TYR PYGM IL2RG WAS HS3ST6 ABCG5
BMPR1B CLPP STT3B NFU1 NDUFAF2 SLC9A6 CYP2C9 BMPR2 MAF ITGB4 MSMO1 ABCB6 NRAS MOCS2 CEP152 GPR101 SPRED1 GSN RPS6KA3 EPHA2 TWIST1 FOXC1 ABHD5 COL11A1 DPP9
BICD2 NIPAL4 AKAP13 RRAS DCXR PRKAR1A LHX1 GLDC SLC22A5 FLI1 EIF2B1 STING1 SGSH CFAP53 FKRP HBB GJB6 GPC1 CAT KRT6B MANBA ATP11A EYS RSPH9 LARGE1
SDHAF1 GP1BB HS6ST1 ETHE1 ZFYVE26 NARS2 SHROOM3 VMA12 MAGED2 HADHA FGFR2 GPC4 PNPLA1 RSPO4 PPP2R5D EPM2A FH COL4A3 CLN3 DSP SPG7 SLC16A11 BBS2 FOXH1 NME5
ADAMTS10 YIPF5 FZD2 CELA2A CISD2 TLCD3B CALM2 LHB GSS ACSL4 CEL SLC25A20 SFTPA2 FXN COLEC11 TOLLIP SLC46A1 NDUFA2 B3GALNT2 CRYBA1 PLA2G6 RUNX2 GLA NAT10 LHCGR
CASK SLC39A8 CHRNA2 SLC52A2 RSPH1 TGFB1 ALOXE3 DNAL1 KRT14 SDC2 CEP290 RELN G6PD PFKM ASPM PEX2 NUBPL CFI FCSK ALB CEP250 CYP11B2 CCN6 FUT8 FRAS1
PYGL PRKCG TERT RIMS1 PRPH2 GYG1 KCNV2 EIF2B4 PPP2R2B SLC2A1 TPP1 TCF12 DNAAF5 PIK3R1 TMEM231 PPM1K TAT TDP2 SLC45A2 IER3IP1 SUGCT DPYD SDCCAG8 UVSSA PLAGL1
KNL1 CACNA2D1 CENPF DSPP GNE GTF2IRD2 ECE1 NDUFV1 FAM13A GFER C2CD3 WFS1 SLC16A13 SCO2 FGF23 RNASET2 SSR4 B2M PANK2 LRRC56 WRN PORCN DBT SDC3 CLPB
NDUFA13 ABAT BOLA3 POLH RPGRIP1 NDUFB3 DNAJB13 RPGR PGAP2 BTK SALL4 NHS DCDC2 BAZ1B CAV1 CCR5 NDUFS1 SMC1A MUC5B TREM2 GLIS3 CACNA1A CUL7 NDUFAF3 PIGO
SLC35A2 TMEM165 PMP22 CYP27A1 CAV3 KCNJ1 HSPG2 MFSD8 DNAH8 ANKS6 NBN BBS1 GUSB LIPE BLM ANK2 KRT86 SCN9A SH3BP2 CRPPA NF2 PRKRA NOTCH3 BBS9 GUCY2D
DNAI2 CTLA4 TNFRSF13C PIGA HPD ATXN1 MBOAT7 RAD21 TINF2 USH2A FARS2 NOD2 PARN PCYT1A MAPKBP1 SLC26A4 IL31RA SURF1 ATXN2 ARL13B ALG1 GLI3 IFT54 NODAL STAC3
TP63 DEPDC5 DCT SMAD9 TGFB3 KLF11 TSC1 SLC3A1 FGF10 VPS4A INVS RANGRF COQ4 LRPPRC ALMS1 NHLH2 SFTPA1 ASS1 MED27 COMT DCAF17 BLOC1S5 PNPLA3 SCN5A CYP4F2
WNT5A NEK10 TTPA CHMP4B THAP11 AIFM1 PDHX TREX1 DVL1 CERS3 CFAP74 CITED2 PITPNM3 ENOSF1 CAD GJB1 GJB4 PPP1R3A PAFAH1B1 SMOC1 MMUT ACAD9 LECT2 DUSP6 BEAN1
CFB TYMP LDLRAP1 TGM1 UBE3B HLA-DRB1 COX10 GTPBP3 HAL MTR ECHS1 SOX11 ACTA2 COX6B1 RGS9 CNGA3 MTHFR MITF LIAS IKZF1 TRPM6 ARG1 BBS4 PIK3C2A PHYH
ABCC6 RAB3GAP1 TRIB1 HPS4 KCNQ1 LONP1 PTPRN SFTPC HPSE2 SPART F13B MTOR DPF2 PPP2R3C SMARCE1 B3GLCT ATXN10 BCOR GNB1 MLXIPL HEXB PITX2 PEX3 CRYAB KCNJ13
PRRT2 AKR1D1 STXBP1 MLPH ARX SCARB2 UROS TBC1D20 C3 ELAC2 HFE SMARCAL1 WDR45 FGFR1 SACS APOE MTFMT BUD23 PANK4 ATP7B DHCR7 SLMAP EPCAM VCAN PRDM16
PHKA1 ALX4 RNASEH2A GCH1 PITX3 FRMD7 ERCC3 DCD ENPP1 PSAP TWNK FOXRED1 CTSD PGM3 IL6 VPS41 TNFRSF1A PACS1 MED12 UPF3B ABCD1 BRAF TYROBP GP9 ERCC6
SIPA1L3 FBXL4 MAN2B1 RPS14 LDHA PAX4 DCLRE1B CD19 ETS1 PROK2 SMARCAD1 NSD2 DVL3 PDP1 GRM1 RERE TRPM3 D2HGDH CR2 CNNM4 F10 PTPN22 DNAJC3 NQO1 GRIP1
SMPD1 EP300 CDKN2A TMEM138 ALDOB KCNA5 SIL1 DPYS VKORC1 AASS TRIM32 RAB3GAP2 SERPINA1 NF1 DNAJC19 KIF1B NDUFS4 TACR3 FGD1 DYNC1H1 PIK3CD USH1G LGI1 SAMHD1 PROC
HSD3B7 KCNJ2 ASPA OAS1 SERAC1 ALDH7A1 COLEC10 HNF1B CCNO PAX2 GJC2 DYRK1B FTL APRT RBM8A CHD1L DMPK TM6SF2 COX15 TRIM50 FOXP2 EBP CASQ2 NPRL2 PPOX
MAP2K1 NGLY1 BLK KRT6A ACADVL SMAD3 TRNT1 KISS1R KL PLCE1 GJB2 CTC1 IL2RA TRPV4 MCCC2 TUBA1A EIF2AK4 CD40LG FMO5 IFT27 MRPL39 DRC4 LBR CDKAL1 NDUFA12
NPHS1 SEPTIN9 HADH CETP CLCF1 CFH RYR2 DNAAF2 SMARCB1 KAT6B ABHD11 XDH SLC30A8 SCYL1 UROD SI SUMO4 COL11A2 F2 FGF14 GNRH1 ABCC2 COPB1 LIPT1 KRT6C
HESX1 IVD GSK3A POMGNT1 NOP10 MYH3 CFTR PET117 MMADHC NEUROD1 SLC39A14 IDH2 TPMT CCDC39 KCNA4 SNAI2 C1QC ELOVL5 LMNA CFHR4 IL17RD SPAG1 ALOX12B GGCX ZNF341
IRS1 IFT140 ZIC3 PET100 RYR1 TCF4 A2ML1 NRGN DDB2 INPP5K STT3A MYO7A UQCRC2 PRKCD CRYAA AUH TECRL COQ8A GALNT2 AGPS BCAR1 NCF1 CEP41 SETX AGA
TBXAS1 CYLD CALM1 RDH11 GALE TACO1 TMEM240 KIT KCNT1 ARHGAP32 NPHS2 HJV ERCC2 FLNA TULP1 ERCC1 CHRNG CLDN4 CYP4F22 SLC19A3 SMC3 MSH2 LYZ NDUFA1 PDSS2
TTC21B MPI TSC2 ERCC4 OPA3 DGUOK HSD17B4 TDRD7 BDNF TMEM237 DNAJC5 NPC2 LACRT ELOVL4 EGR2 NFKB1 CLIP2 EZH2 FZD6 TCN2 SP110 SH2B3 TTBK2
